initial meiotic spindle pole body separation
Candidozyma auris, Gene Ontology annotations

The release of duplicated meiotic spindle pole bodies (SPBs).

Identifier: GO:0140456
Synonyms: initial spindle pole body separation involved in meiosis I; meiotic spindle pole body duplication
Parent terms: is a spindle pole body separation; is a meiotic cell cycle process
Aspect: biological process
Evidence codes: IEA electronic annotation

Genes annotated directly (1):
- B9J08_002064: acts upstream of or within, IEA
